Organism: Homo sapiens
Source: LncTarD

Positively regulated targets (1):
- MALAT1 (metastasis associated lung adenocarcinoma transcript 1): Mycosis fungoides, cell migration(+); PMID 31028199

Regulator (lncRNA or gene): CCL21 (C-C motif chemokine ligand 21)
